recessive dystrophic epidermolysis bullosa
Homo sapiens, GenCC gene-disease validity submissions

Identifier: MONDO:0009179

Genes (1):
- COL7A1 (collagen type VII alpha 1 chain): definitive (autosomal recessive, Ambry Genetics); definitive (autosomal recessive, ClinGen) PMID:18382769 PMID:26476432; strong (autosomal recessive, Genomics England PanelApp); supportive (autosomal recessive, Orphanet); 3 more
